# PMC5575985-mp2016192x3.xlsx-ST12-Unnamed 1 KLF6

Organism: Homo sapiens
Source: Enrichr library Rummagene transcription factors
Set type: gene sets mined from supplementary tables of open-access papers
Resource: https://rummagene.com/

Genes (304):
ABTB2, TBATA, SOBP, CREBBP, ELK3, PTPRB, CCNJL, HIPK1, SULT1A4, IFNG, LNPEP, PAX5, EIF4E3, ZNF250, NAT8, RCAN1, ANKS1B, FAM120A, BRME1, PDZD8, HMGA1, RBMS1, SMIM14, IQSEC1, PMF1,
SLC16A3, SMARCA4, ANKRD55, FNDC5, EPAS1, CSF2, SHC3, EPHA2, IDUA, SLC16A1, KLF5, EXT1, KHDC1, TRERF1, CUEDC1, EPHA4, ANKRD33B, LDB1, CLDN5, PCDHGA4, GGTLC3, DCHS1, MAPKAPK3, RUFY4, CPEB4,
PAX9, RERE, TMEM17, MAN1C1, SARAF, CRLF3, KAT6A, APPL2, FBXL8, CD5L, SND1, HDAC4, NFKBIL1, CFAP44, MAP3K6, BLOC1S5, STK11, FAM78A, KCNA3, LMAN2, ARHGAP24, AIFM3, PFKFB4, RIIAD1, PARP1,
SYNC, CCDC43, PRDM10, ZNRF1, LCK, HEG1, CRYBA4, M1AP, CD226, SKI, HSPB1, SIK3, DDAH2, CHPF, SLC43A3, PTPRO, ALDH3B1, GPX6, RNF14, PMF1-BGLAP, PAPPA2, FUCA2, ETV6, GGT2P, PRDM16,
WBP2, ASPH, MAEA, ECE1, PRDM6, SLC38A10, KDM4C, PIK3R5, RAB15, JDP2, LAPTM5, DAAM2, RREB1, CMTM7, CAP2, RAB11FIP4, SUGCT, PTPRCAP, CUX1, KIF13A, SPARC, KRTCAP3, ADCY3, ITIH1, FLCN,
SIAH2, CTDSPL, DNAAF9, GABBR1, NAT8B, TBCD, PLCD1, PLXND1, CTSA, EIPR1, TPM3, CSNK1A1, ABL1, SOX18, ZNF667, BAHCC1, KANK2, XXYLT1, PIK3IP1, ZFR2, RORC, NECTIN1, SCD, ARVCF, ABR,
SCN2B, IL6R, LTF, EPHX3, CPSF6, SUCLG1, RARA, TRIM15, RASL10B, TERF2, EHBP1L1, JARID2, COMT, ALPP, MBNL1, FNIP2, DHX58, SOX17, EDC3, PTPN6, TOP1MT, LY86, GNAI2, UBIAD1, CDK6,
PTEN, C1QTNF3, SGCE, SPPL3, TRAIP, IRAG1, CHAMP1, AK5, EHMT2, SPTBN1, GGT1, MCU, GPR157, TACR1, CAMK2D, CCHCR1, GSG1, COL26A1, NHS, SLC5A10, NRG2, UXS1, C1QTNF12, ATP13A2, ZSCAN18,
NT5DC2, RASSF1, CIB2, KHDC1L, RAVER1, CDK17, ALPI, IDH2, B3GNT7, SYT9, UBE2D3, GGTLC2, IGF2BP2, HK2, RFX2, SLC52A3, P3H4, KSR1, SMAD3, LARS2, MGAT5, CDH26, ZEB2, MPPED2, GNAO1,
DGKZ, ELF1, SZRD1, GREM1, LIPC, ARRB1, NFIX, RNF220, RIT1, ALPG, PRXL2A, KAT6B, SULT1A2, SETBP1, CKB, TSPAN14, SLC20A1, ZIC5, CNTN1, INPP5A, FAM186B, DYNLL2, SULT1A1, LY9, GGTLC1,
ITPKB, SLC67A1, SIDT2, DAW1, RALA, FAM117A, GRAP2, PIP4P2, FAM234B, PHGDH, CDC42, ORMDL3, CD81, SIL1, ATP6V0D1, GGT3P, PNKD, ERGIC1, SULT1A3, BANP, GCSAM, RNF39, MIGA2, LTBP1, DKK4,
KCNC4, EPB41L2, PLD4, SNAP91, DPP10, LARP1, GNAQ, SLC9A1, FMNL2, RGS10, SLC35B1, DTNA, ZBTB7B, U2AF1L4, HDAC7, PIK3CD, LRRC14B, MGLL, ETS1, LRP5, MICAL2, CYRIA, IGFBP7, DYSF, BAIAP2L2,
PDE6B, TBL1XR1, ZNF274, SLC2A6

Study: PMC5575985
